Organism: Drosophila melanogaster
Source: Alliance of Genome Resources disease annotations
Evidence codes: IEA electronic annotation

Associated genes (1):
- ABCB7 (ATP binding cassette subfamily B member 7): implicated via orthology, IEA based on ABCB7 (Hsa), ATM1 (Sce), abtm-1 (Cel); IEA based on ABCB7 (Hsa)

Disease: X-linked sideroblastic anemia with ataxia
A sideroblastic anemia that is characterized by decreased production of hemoglobin and ataxia and has material basis in the mutation in the ABCB7 gene.
Identifier: DOID:0050554
Synonyms: ABCB7-RELATED CONDITION; Anemia, sideroblastic, spinocerebellar ataxia; ASAT; Pagon Bird Detter syndrome; SCAX6; sex-linked hypochromic sideroblastic anemia
Parent terms: is a X-linked recessive disease; is a sideroblastic anemia; is a Spinocerebellar Ataxias
